Relations of Homo sapiens ATP8A1 in curated interaction databases, through Pathway Commons

ATP8A1 interacts with AIMP2 (BioGRID) [PMID 35546148]; LAMP2 (BioGRID) [PMID 34079125]; LAMP3 (BioGRID) [PMID 34079125]; LAMTOR1 (BioGRID) [PMID 34079125]; MAPT (IntAct) [PMID 35063084]; NUP43 (BioGRID) [PMID 26912792]; SLC17A2 (IntAct/BioGRID) [PMID 28514442, 33961781]; SLC6A20 (BioGRID) [PMID 33961781]; TMEM30A (IntAct/BioGRID) [PMID 20947505, 21914794, 23269685, 31416931]; TTYH1 (BioGRID) [PMID 33961781]; VIRMA (BioGRID) [PMID 29507755].
ATP8A1 is in a complex with TMEM30A (IntAct) [PMID 14681455, 20961850, 25315773, 26567335, 27458383, 30509129 and 1 more]; TMEM30B (IntAct) [PMID 14681455, 20961850, 25315773, 26567335, 27458383, 30509129 and 1 more].